granular vesicle
Homo sapiens, Harmonizome dataset COMPARTMENTS Text-mining Protein Localization Evidence Scores

A cytoplasmic membrane-bounded vesicle of varying size, but usually larger than 45 nm, with an electron dense granular core, found in noradrenergic and peptidergic cells. (Gene Ontology, GO_1990005)

Set type: cellular component
Association: protein-cellular component associations from automated text-mining of biomedical literature
Measurement: association by text-mining

Genes (66):
MARCHF7, TAC1, DBH, PDYN, NPS, SCG5, NPY, VIP, AVP, TH, CALCA, POMC, PENK, TRH, INSM2, ACHE, PNMT, SST, CRH, P2RY14, PPBPP1, GAL, CCK, KCNC4, AMT,
NPTX2, RORC, SYNPR, CHGA, EHMT1, RNPEP, SYT3, NTS, GDI2, NMU, TRPC7, LNPEP, NGF, PPY, SYP, RAB3A, THOP1, GHRL, REN, SLC18A2, OXT, UTS2, PAM, REST, CGB5,
CGB7, CGB3, CGB8, SYT2, GRP, RAB3D, MYCN, NSF, NDUFA5, CHGB, P2RY2, SERPINB6, AGT, INS, SERPINB1, VAMP2
